# protein depolymerization

Organism: Homo sapiens
Source: Harmonizome dataset GO Biological Process Annotations 2023
Set type: biological process
Association: gene-biological process associations from curated gene annotations
Measurement: association by literature curation

The process in which protein polymers, compounds composed of a large number of component monomers, are broken down. Depolymerization occurs by the successive removal of monomers from an existing poly- or oligomeric protein. (Gene Ontology, GO_0051261)

Genes (29):
KIF2A, KATNB1, TWF2, VPS4A, STMN2, KIF2B, MICAL1, KIF18A, CKAP5, KIF18B, MICAL3, STMN3, STMN1, VPS4B, STMND1, KIF14, NCKAP5, CFL2, KIF2C, KIF24, MICAL2, VIL1, TWF1, WDR1, GSN,
CFL1, NCKAP5L, STMN4, DSTN

Link: http://amigo.geneontology.org/amigo/term/GO_0051261
